Compound: stavudine
Species: Homo sapiens
Database: DSigDB
Evidence: PubChem bioassay activity

Targets (2):
- MRGPRX1 (MAS related GPR family member X1)
- NR2F2 (nuclear receptor subfamily 2 group F member 2)
